Synpolydactyly 1
Rattus norvegicus, Rat Genome Database disease ontology annotations

Identifier: DOID:9005586
Synonyms: SDTY2; SPD1; SYNDACTYLY, TYPE II; SYNPOLYDACTYLY TYPE 1
Parent terms: is a synpolydactyly
Evidence codes: ISO sequence orthology

Genes annotated directly (2):
- Evx2 (even-skipped homeobox 2): ISO from ClinVar PMID:25741868
- Hoxd13 (homeo box D13): ISO from OMIM; ISO PMID:11543619; ISO PMID:12620993; 9 more | severity, ISO PMID:9207113
